narrow
Homo sapiens, Harmonizome dataset GeneRIF Biological Term Annotations

Set type: biological term
Association: gene-biological term associations from literature-supported statements describing functions of genes
Measurement: association by literature curation

Genes (37):
HTRA2 MYD88 SCN5A HOXB4 ERBB4 KDR SLC6A4 ATXN3 HTR3A ACVR1 SLAMF1 MSX2 ERG MSX1 SH2D1A CHRNB2 DCN TIMM10 SMYD3 PLCZ1 BMP4 HOXB2 HPCA NF1 ALX4
BMPR1A SNTN TIMM9 SLC40A1 ORAI1 LRRK2 BMP1 PPM1D SLC13A3 TNF ACO1 IRAK4
